Endothelial cell, Oviduct
Homo sapiens, CellMarker 2.0

Cell Ontology: CL:0000115
Papers: Single-cell transcriptomics identifies gene expression networks driving differentiation and tumorigenesis in the human fallopian tube. Cell reports 2021 (PMID 33852846)
Tissue: Oviduct
Condition: normal

Marker genes (1):
- CLDN5 (claudin 5): experiment (PMID 33852846)
